nuclear migration along microfilament
Homo sapiens, Gene Ontology annotations

The directed movement of the nucleus along microfilaments within the cell, mediated by motor proteins.

Identifier: GO:0031022
Synonyms: nuclear migration, microfilament-mediated
Parent terms: is a nuclear migration; is a actin filament-based movement; is a actin filament-based transport
Aspect: biological process
Evidence codes: IEA electronic annotation; ISS sequence or structural similarity

Genes annotated directly (2):
- SYNE2 (spectrin repeat containing nuclear envelope protein 2): involved in, ISS
- SUN2 (Sad1 and UNC84 domain containing 2): involved in, ISS; IEA
